# Mks complex (MKS)

Organism: Drosophila melanogaster
Source: FlyBase gene groups

Members (5):
- Mks1 (Meckel syndrome, type 1)
- B9d1 (B9d1)
- Cc2d2a (Coiled-coil and C2 domain containing 2A)
- tctn (tectonic)
- B9d2 (B9d2)

Identifier: FBgg0000608
Parent terms: subgroup of Transition zone components (TZ)
